Organism: Mus musculus (genes given as human orthologs)
Source: ChEA3, literature ChIP-seq library
Content: genes bound by the factor in one published ChIP-seq study

Putative targets (913):
MFSD2B, NEK3, POMC, PPM1B, CYP4F11, LINC01194, MPEG1, CIBAR2, PRDX3, IL21, THY1, OSBPL8, PCOLCE2, RAD21, FSD1L, ZNRF2, MRPS25, MPZL1, MEMO1, COL6A4P1, ZNF155, SLC35A1, PPP1R13B, KPNB1, PGAP2,
PYDC1, RNF8, CLEC10A, RASL10B, ASNS, TSN, FOXP4, MRPL3, PAM, CRYGN, MIR765, GPATCH8, EPB42, NOS2, KLHL41, MCF2L, EXOSC9, PLK4, MESD, TFG, BEND6, LINC01000, ANKRD19P, CDCP2, L3MBTL4,
PPP1R3C, SERPINB8, IGFL3, MIR1181, DNM1P35, SULT1A1, KRT5, ADAMTS3, GNG10, MAST4, CHAF1A, ANKIB1, MACC1, HDAC9, PRRC2A, MIR1469, CPVL, SH3RF3, KCNU1, SLC3A2, SLC41A2, CIBAR1, CDYL, RPS6KA6, GFPT1,
DPP9, ZNF443, PDIA6, TINCR, TMEM14EP, IL17D, SPDYA, PYHIN1, ZNF542P, NEUROD6, RBP7, NOC3L, FNBP1L, ERMAP, RAB32, DNMT3A, EPSTI1, TXNDC5, HNRNPA0, ALKBH2, EEF1AKMT1, PPP1CB, PPP5C, GHRHR, F13B,
KHK, SIN3A, HCG4, DKK4, JPH1, ATP8B1, METAP1D, DMBX1, PATL1, AMZ2, PPP2R5C, CDH6, CD40LG, TRAF1, GPR183, UTS2R, PNPLA8, PAPPA, PMS2P3, RMDN1, TMEM213, PAX4, FOSL1, FBXO39, SLC22A7,
H1-10, SPACA3, SNORD107, IL2, CELF4, MTMR12, SLC7A11, SLC6A10P, PLRG1, COPS7A, TMEM74, CADM4, TMEFF1, RASGRF1, IL10RA, FZD1, SYNM, BHLHE40, NSF, FJX1, CWC15, INTS6, CDKN3, ATG4C, SNX22,
LHFPL4, KCNJ16, ADCYAP1R1, ATOH1, MORF4L1, AP3S2, AARS1, ATP5MC2, SCEL, TMEM108, MRPL37, RGS9, OSBPL5, PSIP1, MPV17, DDR1, IDH3A, PYM1, CYP26A1, ALDOA, VWA5B1, HTR1E, H1-8, OTOAP1, TRIM10,
ARL17B, USP1, VTRNA2-1, PRAC1, RRM2, TAS2R43, RTTN, OR52A4P, ZFP82, ESRRB, NCF1C, NUDCD1, ATP13A2, NF1, ZNF853, PTPRS, IL36R, PTPRF, OXR1, ATAD5, LRCH4, ACVR2B, OR51Q1, CNR1, ALDH8A1,
CCL15, SNX32, WASL, PRL, SRSF1, LARP1B, SLC38A11, GPR18, ALG14, IFT57, ZNF121, RNF20, RBSN, DHRS12, NAPG, ZNF510, GPR27, ZNF513, OIT3, TTC21B, FBRS, LINC00626, SDC2, OR4A15, TLR8,
STXBP5, RPL32P3, HERC2P4, SOAT1, GALNT3, MBNL2, PRAMEF8, CYS1, AKR1C6P, SIN3B, RETNLB, CCDC102A, DYNC2H1, BMS1P4, TACR3, CDKN2D, TMEM39B, GAB2, POM121, A1BG-AS1, ZNF572, F10, SPP1, FBXL4, CFHR4,
PHYHIPL, POU3F4, MLEC, SRA1, RAD9A, ANKRD42, FAS-AS1, HACD4, UBE2B, TBX19, PFDN1, ITGB8, SEC14L5, ERCC3, MIR558, ENTPD4, MIR557, UBE3A, MTFR2, RHOT1, ADAM11, OR3A4P, KIAA1958, MIR572, KCNF1,
PRDX1, SPATA41, ZNF770, ABCA9, MCUR1, ZNF423, CYP2A6, FRAT1, GPR52, LENG1, OR5AC2, OR52K1, KDM4B, PRR15, MBNL1-AS1, MSANTD4, EMC3, DOK1, USP42, ZFP28, PLCE1, FAM13C, GPAT4, ING1, HOMEZ,
CARD14, IFT172, B4GALNT2, CFAP144, S100A7P3, PSMA3-AS1, PLEKHF2, TMSB15B, MIR2053, ZFHX4, TAS1R2, PCDH1, PANK1, CCDC71L, SLC46A3, FGB, VOPP1, PRAMEF15, CACHD1, YIPF1, UCK2, SGTB, ILDR1, LOXL1, RAI14,
KIF18B, OR4A5, SLC6A4, NIPBL, AGTPBP1, TMPRSS11E, SIRT5, OLFML2B, GUCY2EP, NAP1L4, CRPPA, UGT8, ARHGAP35, CEACAM21, ASZ1, NAXD, SNORD116-1, CBLN2, PTGDR, RHBDD2, GRHL1, MIR603, ALX4, MYF6, IQGAP2,
ANXA5, ZNF709, CORO2A, INSRR, OR6K2, CHCHD2, ARHGAP17, KCNK5, RNASE4, BAZ1B, DRD2, SLC38A5, UBE2Q2P1, PURA, MAP3K2, KRT6C, CSTA, PSG2, ADAM20, KLHL9, ETV3L, UBE2Q1, MIR638, IZUMO1R, ADH4,
MIR935, METTL8, FBXL22, NDUFS5, ANKHD1, XKR6, CD8A, VCF1, TXNRD3, POU4F3, MEF2B, CRYBG3, KLF2, GPR32, LEAP2, AHSA2P, GLYR1, DARS1, ACKR1, IGF1R, GKN2, SPRY1, MAPK8IP1, FREM3, GPD2,
TDRD3, LDLR, DGAT2, OR1A2, ALPK3, GLRX2, ANKRD30B, TRPM1, AP3B2, EML3, NINJ1, NFKBIZ, SMAP2, CDK5RAP3, PTPRM, ACTG1, ANKDD1A, OR1S1, ZNF525, ITIH3, MRPS17, TOR3A, ALX1, THRAP3, ADAMTS7,
MIR29A, SFXN4, CYB5R5, RRM1, TUT4, GALNTL5, CA13, SMAD2, PPP2R3C, TBC1D1, ZP3, ITGA3, SLC35F4, IGBP1, FOXA1, MAZ, S100A3, IPPK, SYN2, HCG22, OR4D2, FAM3C, AGBL3, ELOVL6, GCGR,
ANXA2P3, MAP3K14, CLEC17A, NR4A2, FXYD2, IREB2, OPA3, RO60, PVRIG, MAX, RHOH, CSGALNACT2, CIDEA, TCF4, CABLES1, DLD, MIR598, NDST1, RNF149, UBR3, BCCIP, DTNBP1, POU5F1, DHRS11, CYP2B7P,
SLC25A3P1, RNF217-AS1, DDHD2, NRIP3, AJAP1, RSPO2, CCR4, DAPK3, DOK4, LDHC, PSMD3, CDC16, TMX1, CASP14, IL20RB, ZRANB1, CES1P1, RPSA2, SUDS3, LRRTM4, ZWILCH, PROM1, PARP6, SWAP70, NPC1,
CTSB, MPHOSPH8, CKM, TCF25, SEM1, WNK2, STEAP4, GRIN2A, FAM53B, PRELID3A, SLC15A3, GBP6, LHX1, GCLM, NGFR, TXN, MANBA, SLC4A5, ISG20, TSPAN5, KLF6, PLEKHM1, ATAD2B, ZNF236, HCG18,
OAS3, SLC17A4, STMN4, LYPD3, PTGDR2, ENTREP1, MIR147A, TESK2, COX8A, KIAA1217, MIR129-2, CNGA4, HERPUD2, SCAND2P, PDE2A, EXD1, CHRNA3, BMAL1, PHLPP1, WNT8A, RAD18, API5, MIR373, TMPRSS13, IQCF6,
LRRN1, ENTREP3, FZD9, ESYT3, GRIK4, FLG2, ASB7, SIK3, DCXR, MLLT1, TUBB6, NANOS1, FSHR, CEBPD, LYPD6, CACNA1E, DNASE1L3, SERPINB13, ALLC, SARS1, SLC35D2, PSMB2, LYPLA2, CSNK1A1P1, HTATSF1,
ADGRA2, SMPD1, PIGC, TCERG1, FGF19, PAICS, DACT1, KIF6, SPTB, PPP1R10, SNORD108, CRABP1, CLEC12B, SNORD126, NLRP5, PIP, CENPE, RBM19, GABRA2, OR51M1, TNFRSF21, KCNA4, FTH1, NR2F1, PAGE2B,
GTF2IP1, GNL3L, ASGR2, MYH2, NPAS1, ZNF667, RAP2A, DIPK1A, PODXL2, VPS26A, MAL2, SIGLEC11, OTX2, FCGR2B, ARHGEF17, VIM, ZC2HC1C, GALNT13, TTC5, DPY19L1, CLIP3, AKAP17A, SPATA13, PSG4, EFNA3,
ERLIN2, NARS2, USP30, BICC1, KRR1, SMC3, PPY2P, EMP2, AKAP13, FKBP8, SLC35B3, KIR2DS4, VSIG4, HTR7, TERF1, OR10J1, DR1, OLFM2, ECM2, DSEL, SERPINB7, ABCA5, SAMD4A, UST, USP21,
PCNP, TMED1, MYO15B, SLC7A8, ZNF32, PPIEL, AKIRIN1, PRKCH, ERCC5, CXCR3, SNX24, TRPC1, HSD17B3, ZNF44, ATXN7L1, TCF7L2, KRAS, ZNF137P, SOX1, OR5H1, GOLGA6L9, RNF146, OMG, RBM25, HESX1,
TTC9, SIM1, BAAT, KCNN1, ZNF780B, MIR7-1, ADRA1A, PCDH10, DAGLA, MRPS31, RLN1, NPR3, ZNF430, HMGCS2, GAS6, MYH3, BMPR1B, ZNF585A, ATOSB, ASB14, TMEM229A, SRSF10, HCN4, KCNA5, CHST13,
HMG20A, INMT, CDC7, TBC1D29P, SLC30A6, RUNDC3B, SNRPA1, AOC1, GRPEL2, FRMD4A, ERBB3, ATP12A, OR10R2, EAF2, OR5H6, DAXX, STAP2, CSMD3, KLHDC4, SF3B5, REXO1L2P, SLC26A3, MBNL1, BHLHE41, FANK1,
MMP3, SIAH1, NAPA, CTNNB1, CD247, FER1L6, NR2F1-AS1, FAM124A, PPP1R18, TOGARAM2, MED4, FCHSD2, NME5, BBC3, CPQ, IFNW1, OR51I2, ZNF564, DNAJC14, HINFP, DIO1, TLCD5, GRIP2, MIR424, NR4A1,
ADPRHL1, MYCBP, ADAD1, PGRMC2, HLA-DOB, LILRB4, SPAST, IBSP, RGS8, AAK1, UBE2D3, KIT, MEAF6, PTPN4, NEB, ZNF83, GRXCR2, NXF5, YWHAQ, ZNF461, SCGB1D2, MIR613, ARHGAP27, ZNF835, DDOST,
HS6ST1, SENP3, GPR4, MEGF9, PHC2, MIS12, ALOX12, ZNF254, CRLF3, RUNDC3A, TMEM98, NLRP1, CUL1, PPL, NR2F2, TADA2A, TAL2, SLCO2B1, IFIT5, AASDHPPT, CRBN, ASPA, BCL11B, KCNS3, PDZD9,
TATDN1, RGS5, DBI, TMEM184C, CMTR1, OTUD1, DRG2, INSM2, SEBOX, DNAJC12, ZNF761, KRT74, TMEM116, GINS4, CCNA2, ATOH7, ABCC6, ZNF700, ANKRD34C, CXXC4, PDCD5, LRRC1, RB1, CD86, PAH,
ZC3H4, CYBRD1, OR11G2, SLC30A8, HIVEP2, SAMD5, RRP9, SUMF2, TRDMT1, IFNA13, SLC16A11, ILF3, TMEM176A, UNC5D, SORCS3, BAZ2B, HEATR5B, CNGA1, NAA15, CLCN1, MCM10, NEXN, OPALIN, SLC4A7, PMS2P2,
DPF1, RPP14, SLC37A3, OR4D11, PRMT8, SRGAP3, DEF6, FAR2, ZNF439, SAGE1, CIB3, UTP6, APLNR, CYP4Z1, NOL4, ANKRD30A, CTNNA1, TMEM219, TRIM64, OR5H15, PRSS23, ZCCHC10, MCAM, MGAT5B, SLC2A12,
EOMES, GUCY1B2, MYL6B, PPIP5K2, MRGPRF, FGF23, BASP1, GIMAP2, ANXA2P1, POM121C, SLC16A6, ANXA4, PUM2, SLC22A13, PRRT4, ANKRD31, ESR2, NOVA2, DYNLL2, CACNA2D2, CEP41, ZWINT, OR51A4, OR13D1, HLA-B,
HNRNPLL, MIR1910, KRI1, EVC2, IFNA14, CBX1, PTPN5, RNASE2, TAC4, UCMA, VPS41, ATL2, ME3

Experiment (factor, PMID, method, cell type, species): GRHL2 25758223 CHIPSEQ PLACENTA MOUSE
